Gene list: PMC1851974__F2
Species: Homo sapiens
Database: Harmonizome dataset PFOCR Pathway Figure Associations 2024
Description: Regulation of cyclin D1 degradation (Pathway Figure Optical Character Recognition, )
Study: PMC1851974
Link: https://pfocr.wikipathways.org/figures/PMC1851974__F2.html
Set type: pathway
Association: protein-pathway associations extracted from figures in published literature
Measurement: association by literature curation

Genes (7):
FBXW8 CDK6 GSK3B DYRK1B CDK4 TF CCND1
